# complement activation classical pathway

Organism: Homo sapiens
Source: miEAA, miRPathDB GO Biological process mature

microRNAs (1):
- hsa-miR-335-5p
